# response to lipopolysaccharide

Organism: Xenopus laevis
Source: Gene Ontology annotations
Aspect: biological process
Evidence codes: ISS sequence or structural similarity

Any process that results in a change in state or activity of an organism (in terms of movement, secretion, enzyme production, gene expression, etc.) as a result of a lipopolysaccharide stimulus; lipopolysaccharide is a major component of the cell wall of gram-negative bacteria.

Genes annotated directly (2):
- otud5.S (OTU deubiquitinase 5 S homeolog): acts upstream of or within, ISS
- otud5.L (OTU deubiquitinase 5 L homeolog): acts upstream of or within, ISS

Further genes annotated to more specific terms (8):
pabpn1.S, plaa.S, pabpn1.L, acod1lb.L, acod1.L, nr4a1.L, shpk.S, shpk.L

Identifier: GO:0032496
Synonyms: response to LPS
Parent terms: is a response to molecule of bacterial origin; is a response to lipid; is a response to oxygen-containing compound
Child terms with annotated genes: detection of lipopolysaccharide (1); cellular response to lipopolysaccharide (7)
